Organism: Homo sapiens
Source: ChEA3 tissue library, endocrine glands
Content: genes co-expressed with the factor in samples of this tissue

Co-expressed genes (300):
EGR1, NR4A1, IER2, BTG2, DOC2GP, AGER, JUNB, RP11-486B10.4, FOLR1, ENTREP1, DUSP1, CRB3P1, CLIC5, FOXA2, TMPRSS13, DEFB124, BMP7, SYT8, GLCCI1, ATF3, BCAM, GALNT18, ALS2CL, PRKCZ, MYO15B,
ZFP36, PAN2, FOSB, CPAMD8, MNMIP1, AKT2, LTBP4, HSD17B6, RASSF4, ZFP36L2, ESRP2, GJB6, JMJD7-PLA2G4B, PAX8, FAAH, RECQL5, CYTH1, VEGFA, GRK1, ZSCAN18, CMAHP, TG, GOLGA8N, OLFML2A, PBX4,
KIF12, JUN, AC255361.1, HTRA3, KSR1, FBF1, PRDM16, KLF5, ACOX2, MSLN, GSTM2, VSIG2, FHIP1B, MUC20P1, CCDC187, ACAD8, CCR3, ZMAT1, ECHDC2, IFT140, RORC, AMY2B, MMP28, SLC25A29, ST6GALNAC2,
RIPK3, MTERF4, USP20, TMEM198B, RCBTB2, SRSF5, TRIB1, HNRNPH1, ESAM, DDX5, KRT18P13, PLXNB1, PTPN21, FMOD, WASH5P, CTNND1, NKX2-1, MBD6, SNED1, DCAF8, PGF, FBN3, SLC20A2, GPX3, CRY2,
SLC25A27, ZBED2, PLEKHH1, EGR2, CELSR2, ID4, ASAH1, LENG8, TSC2, SYNPR, DLL1, GOLGA8J, TDRP, SLCO2A1, ARHGEF19, IYD, SEPTIN4, POGZ, DUOXA2, MMP15, LUC7L2, SLC6A13, PATZ1, GRAMD2B, UPF3A,
HSD17B3, HIRA, SOCS3, TP53I11, SEMA4A, CWH43, CCNP, EVPL, LIMK2, CDK5RAP3, PLXNA2, SAT1, TNS4, ARHGAP6, ARHGEF17, BOC, APMAP, TRIM66, TSPOAP1, CRABP1, ZNF300P1, SAP25, SLC25A42, SORD, SCNN1A,
ZNF10, PPIL2, RIOX2, PRDM11, KIT, TBC1D10C, QRICH2, PBX2, ACSF2, MYLIP, RP11-206L10.2, AIF1L, PNISR, ZNF767P, DDX17, SCUBE3, AC016717.1, PODXL, RBBP8NL, KLF6, UBA7, PABPC1L, CCN1, KIAA1217, EPCAM,
GRID1, EPS8L1, RPL39P40, USP54, SMAD6, ARVCF, VEGFC, C16orf89, SPARCL1, MAPK15, BMF, TTYH2, GLB1L2, KLHL14, SCNN1G, ALDH1A1, ARGLU1, ID1, IL22RA1, MCF2L, SCN4B, ENPP7P11, CSGALNACT1, HHEX, RAPGEF3,
GGTLC1, RNF144B, LCN12, OCA2, ID3, ZDHHC11B, ABAT, CPE, ATP4B, RP4-816N1.8, JUND, GSE1, ARHGEF4, NYNRIN, TSPEAR, SMAD7, NLRP1, SLC4A11, CLDN3, EPS8L2, GPRC5A, PLA2G6, SUGP2, TRIM29, LRRC75B,
WDR6, PNPLA7, WSCD2, PPP1R14C, DUOXA1, SRRM2, UTS2R, CORO6, MTARC1, IQCN, SLC4A5, SGCD, TARBP1, CD81, ABO, EPB41L4B, SPTBN5, MAPKBP1, LTBP3, LGI3, TMEM50B, CERS4, PILRB, FOXE1, MATN2,
CNKSR1, RHPN1, SLC30A2, NT5C2, RP11-949J7.8, CIRBP, ZMIZ1, TSPAN1, FGFR2, RGL3, NRBP2, TRAF4, PJVK, SEPTIN8, SH3RF2, CD34, FAM157A, RNASET2, SPOCK2, SPACA5, GRAMD2A, APLP2, KCTD10, RBPMS, IP6K3,
RBM5, DMTF1, DAPK2, LRCH4, PRSS30P, SCNN1B, CCDC57, PRR15L, TSHR, F11R, H3-3B, KLHL3, CIMAP1C, SF1, MYO5C, PDIA3, DUOX1, IRF2BP2, TOM1L2, CPT1B, EPM2AIP1, NFRKB, DLL4, ATL2, FNBP4

Transcription factor: FOS (Fos proto-oncogene, AP-1 transcription factor subunit)
